Organism: Mus musculus
Source: miEAA, GO Annotations indirect mature

microRNAs (2):
mmu-miR-149-5p mmu-miR-24-3p

microRNA set: histidine transport (GO:0015817)
